Gene list: HS821T
Species: Homo sapiens
Database: Harmonizome dataset CCLE Cell Line Gene Expression Profiles
Description: disease: giant cell sarcoma (Cell Line Ontology, CLO_0004139)
Set type: cell line
Association: gene-cell line associations by differential expression of gene across cell lines
Measurement: gene expression by microarray

High expression (317):
FMO2 KRTAP1-5 SFTA1P COL15A1 BMP1 STK32B RAB23 SPATA18 ACAN NOTCH3 COL5A3 LTBP1 MYOCD PLPPR4 PAPPA2 PAFAH1B1 CCDC102B SLC12A4 CMKLR1 ZNF469 TMEM127 MEDAG RPTN ARSB COL6A2
ITGA5 PRR16 KCNMB1 ACVR1 ECM2 PDLIM5 SPTBN1 FGD4 PEAK1 COL1A1 CALHM2 SCGB3A2 EDNRA MOCS1 KCTD10 C2CD2 RARB COXFA4L2 KCTD20 COL1A2 CTAGE1 MSRB3 ADAMTS2 PDGFRB RTN4RL1
SASH1 LPP PDE3A SMAD5-AS1 ARHGAP24 LACTB SMAD5 STAT1 CRHBP LAMC1 BGN CCN6 R3HDML GALNT5 OLFM2 AK5 ILK PRKG1 NTRK2 EML1 MYO1C INKA2 ITGA11 TLR4 CHSY3
P4HA1 NEGR1 VSIR TMEM50A ASPN TRPC6 SGCG ARSJ MXRA7 SDC2 SLC38A4 ENDOD1 NTN4 HEYL CFAP157 ITIH5 SMAD3 SLC30A4 LMOD1 TBCEL BBOF1 PRELP KLF9 TAGLN RPS27L
PKD1 ZMAT3 SEC31A HAPLN3 COL5A2 CPQ DIP2C CHST3 SEPTIN11 FXYD1 LOC100505498 COL4A1 STAT4 HCFC1R1 PALMD TPST2 B3GLCT SLC9D1 LOC100132891 HECW2 MAP4K5 OPN4 FBLN2 PLXNA3 POSTN
FGF1 CYB5R3 SORBS2 FERMT2 CDH13 KATNAL1 METRNL CCNYL1 SGCD EDIL3 KCNE4 PPP1R3C FN1 HSD17B6 MEF2A CALHM5 SUGCT COL3A1 VCL LAMB2 GGT5 CDH8 CCDC81 DDR2 LRRC32
EPAS1 COL6A3 SERPINH1 PLAC9 SGMS2 ACTA2 FHIP2A WDR1 IL26 C5orf46 FLRT2 ARHGEF17 VASN COL14A1 WDFY3 FLNA MGAM RCN3 ARLN SLC4A4 ACTN1 PRRX2 RAPH1 PDCD1LG2 TMTC3
FAP CLIC4 LOXL2 TMEM263 SIX2 FHL1 PPP2R5B TRAM2 COL5A1 PLA2G5 ALDH1L2 PI16 TGFBR1 OLFML1 GLDN GALNT1 DDAH1 SHOC2 JAG1 CERCAM GABRG1 SETD7 AP4E1 DCN SULF1
LUM C11orf96 LRP1 OLFML2B CALU ITGBL1 DOCK1 B3GALT2 PLBD2 FREM3 CAMTA2 APBA1 P4HA3 JAZF1 BNIP3L INHBA PLCB1 TMTC1 FAM114A1 TFPI FOXC2 CCSER2 ENG EFHD1 IL17D
SORBS3 ZBTB4 ECRG4 VCAM1 AZGP1P1 PNMA2 CDC50A CYGB ADCY9 GNG12 SNX33 TRPC4 RUFY2 TMEM119 IBSP MYL9 SGCB REM1 ROCK2 PPP1R12B KIF5B LHFPL6 SPOCD1 PARVA COL6A1
ATP13A3 CALD1 SLC7A11 NKAPL THBS1 POPDC2 TBC1D19 CREB3L1 KCTD5 SERINC1 CCN5 REEP3 SCUBE3 GPR176 RHOA PCDH18 CLEC3B FMOD NUPR1 JAK2 RGMB PTCHD4 NPR3 MFGE8 ABI3BP
XYLT1 CYP26B1 PTPRG EBF1 CKAP4 DLC1 SCG5 FBLIM1 LASP1 PVR PKD2 STAM2 DSTN AKAP11 PLPP1 CYP1B1 STX12 DNAI3 TLN1 GOLIM4 FBN1 UTRN KRTAP1-1 DIAPH3 C11orf87
NR1D1 LINC00619 CPEB2 UACA NEXN TPM4 CA4 DOCK5 HEY2 CMKLR2 SCGB2A2 RCAN2 CORO1C SCARB2 BPGM HSPB2 GBE1

Low expression (430):
GLP2R, CDH26, CLASRP, DPH7, MATN4, HNRNPU, AQP10, LOC100270804, COA6, CCDC142, GRM8, SNHG1, LINC02905, TEPSIN, LOC729164, SLC35F2, ZNF692, YJEFN3, PAFAH1B3, PGS1, SNHG7, KAT2A, CA6, IQCB1, LIME1,
CXorf58, NR5A1, PILRB, SNAP47, TAF5L, SNORD104, KRT35, RMI2, CARHSP1, NVL, SPTBN4, ANGPTL3, LOC100507316, C12orf76, EGOT, AFG3L1P, ASGR1, ZNF483, ZNF335, PCDHA9, ATP1A2, CREB3L4, CDH22, CPLX2, ZMYM3,
SAPCD2, MIR17HG, RIC3, ZNF3, OSBPL7, KHDC4, TICRR, NEIL3, LOC100505716, TIA1, SACK1C, RPL31, SNHG20, CDH24, COG2, SPESP1, BCS1L, NOL12, CDCA7, PNN, ALOX12B, RSKR, ZNF670, MAP3K19, FBXO24,
XAB2, TFB2M, STRBP, PDCD2L, XCL1, LRRC71, PARP1, LAS1L, HIGD1B, ZNF295-AS1, LOC100507353, THOC1, MEX3A, AHSA2P, DUS1L, MYOD1, NSUN6, FGF20, LRRC55, SNRPA, LCT, YDJC, MCM3AP-AS1, CCDC78, CLCN2,
PTCD3, GPR25, TMTC4, CCHCR1, E2F8, LOC100507599, DAZAP1, TARDBP, HEATR1, TADA1, ADAP2, ZNF678, DNA2, TMEM132E, PARP15, TTC32, SLC22A12, POLB, GPR55, HSPB9, TRIM11, NSUN5P1, PPARGC1A, TTF1, PCDH8,
ARRDC1-AS1, SEC24B-AS1, WFDC11, TMEM94, SIRT7, ANAPC7, DRC3, TAF1C, RNFT2, PGAP2, CHST6, KCNIP2, PWP2, AHCTF1, DDX31, LHX5, LINC00488, TTC22, DAB1, TAF1A, HMHB1, TARS2, LOC100506302, DDX27, SNHG10,
HNRNPA2B1, SRP9, PIWIL1, GSG1L, ONECUT1, RECQL4, POLG2, SNORA61, ARMC7, LOC100505878, C1orf35, ADAT2, UPB1, FAM217B, XRCC2, FLVCR1-DT, PAXBP1, POU3F1, SNHG12, GPATCH1, ARF2P, SLIT1, LOC644656, C11ORF48, RACGAP1P1,
TOE1, ZNF789, ANP32A, GET4, DNHD1, RPS6KA1, EBP, C21orf58, TJAP1, SVOPL, IARS2, TMEM51-AS1, CLK2, MAP3K11, WNT10A, CSNK1A1P1, UBXN2B, NDUFB9, EGFL6, SLC22A13, TRIM46, TCERG1, CFAP210, GAST, VARS2,
CALML4, EIF3H, IFNK, CIAO2A, NUP133, TIGD1, COX5A, TIPE1, MRPL12, RBMX, BCL2L11, LOC100289230, C6orf136, ADD2, MUC5AC, RASL12, CDK5RAP1, H2BW2, CHRNA5, RYR2, SRSF7, CYRIB, NUDCD2, SCGB3A1, RBM27,
SLC6A16, ALG6, SLC25A19, TUBGCP4, SMIM43, KREMEN2, MYT1, DBF4B, KCNQ4, LOC100505666, DNM3, NOLC1, LRRC45, RBIS, NBEAL2, ZNF138, WRAP73, ZDHHC22, DNAJC2, TMEM14B, MRPS26, ZNF696, CCDC88B, CEP131, NR0B2,
RPL5, NOL11, SRSF2, POLR2H, LYZL4, GUSB, CCL16, TROAP, FASN, HCG26, ARV1, MAST1, SMARCC2, PCA3, CATSPERG, AARS2, TTI1, VENTXP1, SCTR, LOC653160, WDR90, EZH2, GMEB2, NOP58, ACTL6A,
NUP43, BANF2, SCN4A, RHPN1, RBM34, ST8SIA5, RPS21, FANCA, PRPF38A, TBCE, MYBL2, MYO7A, TUT1, MED26, ZNF581, NLRP7, ZNF552, DEPDC1B, RFXANK, ASCL2, GABPB1-IT1, FBL, WNT10B, ATP2C2, BSN,
KHDRBS1, TOMM20, LBR, ZBED2, DDX46, CCT4, CYP3A7, SCARB1, KRTCAP3, B3GALNT2, FASTKD3, KRI1, MRPS5, HNRNPA1, URB2, JAKMIP1, LIMD2, ANXA9, SLC11A2, CDC25C, PIK3C2B, RBM38, LDHAL6B, LEAP2, LSM2,
IGFL1, CCDC138, MRPL55, SURF2, LOC100507520, CCDC121, MGC27345, DHRS11, ZNF391, LGI3, CCNB2, CSTF3, RALGDS, FANCL, TARBP1, UTP18, BRIX1, ZFYVE19, U2SURP, WFDC5, JMJD4, PPP1R35, LAGE3, AGBL5, ORC2,
DMAC2, ATP5IF1, MYO19, CYB5R5, RPIA, CIB4, C19orf81, ALPG, GPR153, OXLD1, HMGB3P1, HOXB3, SNRPD3, FLVCR1, LOC100506473, ITGB3BP, TMEM74, ACACA, RYR1, LOC340107, MRPL58, DHX34, NKPD1, PET117, LUC7L3,
NFE2L3, EFTUD2, EZR, NRTN, TUFM, OR7A10, LOC284933, CACTIN, BPNT1, CORO7, AASDH, COA5, KLHL31, ZNF503-AS1, ADORA1, RPL35A, GP6, CELSR2, SPATC1, TIMM9, INTS4, LINC00485, HID1, PPAT, LIPE,
AURKA, LETMD1, PUS1, LTB, SAP25, NXNL2, CCDC137, TDRKH, HOXD9, RAD54B, HCN3, FUT1, DCTPP1, TSEN54, NBR2, GMIP, SNAPC4, PRKAB1, MAPKAPK5-AS1, C1QTNF12, METTL17, MRPL9, ZSCAN2, CCT3, SEMG1,
NACA, GTF3C3, ZBTB24, CLSTN3, PIM3
